Organism: Homo sapiens
Source: Enrichr library Virus-Host PPI P-HIPSTer 2020
Set type: human proteins that interact, or are predicted to interact, with a virus or viral protein
Resource: http://phipster.org/

Genes (31):
APP BAG3 C4BPA CD101 CD46 CD55 CD8A CSMD1 CSMD2 CSMD3 CSNK2A1 ELAVL1 FN1 GRB2 ICAM1 IGSF3 LAMA2 NPM1 SELP SFN SRC STAT1 STAT3 SVEP1 TIMD4
YWHAB YWHAE YWHAG YWHAH YWHAQ YWHAZ

Set: Human rhinovirus B92 1B
